Phenotype: small molecule transport: increased
Species: Saccharomyces cerevisiae S288C
Database: Saccharomyces Genome Database phenotype annotations
Description: Transport of small molecules into, out of, or within the cell.
Child terms with annotated genes: small molecule transport: increased (Leu-Leu) (9); small molecule transport: increased (calcium(2+)) (3); small molecule transport: increased (iron atom) (1); small molecule transport: increased (manganese(2+)) (2); small molecule transport: increased (sulfite) (2); small molecule transport: increased (glucose) (1); small molecule transport: increased (iron(2+)) (1); small molecule transport: increased (ATP) (1); small molecule transport: increased (L-citrulline) (1); small molecule transport: increased (heme) (1); small molecule transport: increased (zinc(2+)) (1)

Genes whose perturbation gives this phenotype (1):
- PDR5 (ATP-binding cassette multidrug transporter PDR5): null, classical genetics, 13.5x more rhodamine 6G transport capability than wild type PMID:31757931; reduction of function, classical genetics, rhodamine 6G transport capability increased by 5.2x PMID:31757931; reduction of function, classical genetics, rhodamine 6G transport capability increased by 3.1x, same as pdr5-S854A mutant PMID:31757931; 1 more

Further genes annotated to more specific terms (22):
ZRT2, SRN2, AFT1, GEF1, SAC1, FZF1, PMR1, YBT1, PMC1, HAL9, AHP1, GAP1, HXT4, VPS8, CUP9, DNM1, XRN1, SSU1, UBR2, SSN3, PGM2, NPR1
